Relations of Homo sapiens GNG3 in MSigDB transcription factor motif sets, through Pathway Commons

GNG3 has its expression controlled by ATF3; HNF1A; KLF12; LEF1; MAFG; MYB; NFE2L1; PTF1A; REPIN1; SP1; TCF3; TFAP4; TP53; ZEB1.